Tamias rufus: curated Gene Ontology annotations
Source: UniProt-GOA
Evidence codes: ISS sequence or structural similarity

cytochrome-c oxidase activity (molecular function, GO:0004129)
- MT-CO2 (Cytochrome c oxidase subunit 2): enables, ISS; contributes to, ISS

mitochondrial inner membrane (cellular component, GO:0005743)
- MT-CO2: located in, ISS
- MT-CYB (Cytochrome b): located in, ISS

respiratory chain complex IV (cellular component, GO:0045277)
- MT-CO2: part of, ISS
